IRE1alpha activates chaperones
Homo sapiens, Harmonizome dataset Reactome Pathways 2014

Link: http://www.reactome.org/PathwayBrowser/#/R-HSA-381070
Set type: pathway

Genes (48):
- ACADVL (acyl-CoA dehydrogenase very long chain)
- ADD1 (adducin 1)
- ARFGAP1 (ARF GTPase activating protein 1)
- ATP6V0D1 (ATPase H+ transporting V0 subunit d1)
- CTDSP2 (CTD small phosphatase 2)
- CUL7 (cullin 7)
- CXXC1 (CXXC finger protein 1)
- DCTN1 (dynactin subunit 1)
- DDX11 (DEAD/H-box helicase 11)
- DNAJB11 (DnaJ heat shock protein family (Hsp40) member B11)
- DNAJB9 (DnaJ heat shock protein family (Hsp40) member B9)
- DNAJC3 (DnaJ heat shock protein family (Hsp40) member C3)
- EDEM1 (ER degradation enhancing alpha-mannosidase like protein 1)
- ERN1 (endoplasmic reticulum to nucleus signaling 1)
- EXTL3 (exostosin like glycosyltransferase 3)
- FKBP14 (FKBP prolyl isomerase 14)
- GFPT1 (glutamine--fructose-6-phosphate transaminase 1)
- GOSR2 (golgi SNAP receptor complex member 2)
- GSK3A (glycogen synthase kinase 3 alpha)
- HDGF (heparin binding growth factor)
- HSPA5 (heat shock protein family A (Hsp70) member 5)
- HYOU1 (hypoxia up-regulated 1)
- KDELR3 (KDEL endoplasmic reticulum protein retention receptor 3)
- KLHDC3 (kelch domain containing 3)
- LMNA (lamin A/C)
- MYDGF (myeloid derived growth factor)
- PDIA5 (protein disulfide isomerase family A member 5)
- PDIA6 (protein disulfide isomerase family A member 6)
- PLA2G4B (phospholipase A2 group IVB)
- PPP2R5B (protein phosphatase 2 regulatory subunit B'beta)
- PREB (prolactin regulatory element binding)
- SEC31A (SEC31 homolog A, COPII component)
- SERP1 (stress associated endoplasmic reticulum protein 1)
- SHC1 (SHC adaptor protein 1)
- SRPRA (SRP receptor subunit alpha)
- SRPRB (SRP receptor subunit beta)
- SSR1 (signal sequence receptor subunit 1)
- SULT1A3 (sulfotransferase family 1A member 3)
- SYVN1 (synoviolin 1)
- TATDN2 (TatD DNase domain containing 2)
- TLN1 (talin 1)
- TPP1 (tripeptidyl peptidase 1)
- TSPYL2 (TSPY like 2)
- WFS1 (wolframin ER transmembrane glycoprotein)
- WIPI1 (WD repeat domain, phosphoinositide interacting 1)
- XBP1 (X-box binding protein 1)
- YIF1A (Yip1 interacting factor homolog A, membrane trafficking protein)
- ZBTB17 (zinc finger and BTB domain containing 17)
